long-chain fatty acid catabolic process
Dictyostelium discoideum, Gene Ontology annotations

The chemical reactions and pathways resulting in the breakdown of a long-chain fatty acid. A long-chain fatty acid has an aliphatic tail containing 13 to 22 carbons.

Identifier: GO:0042758
Synonyms: long-chain fatty acid breakdown; long-chain fatty acid catabolism; long-chain fatty acid degradation
Parent terms: is a long-chain fatty acid metabolic process; is a fatty acid catabolic process
Aspect: biological process
Evidence codes: IBA biological aspect of ancestor

Genes annotated directly (1):
- DDB_G0285519 (hypothetical protein): involved in, IBA
